Organism: Homo sapiens
Source: miEAA, NPInter mature

microRNAs (2):
hsa-miR-145-3p, hsa-miR-5195-3p

microRNA set: NONHSAG002638
